Organism: Homo sapiens
Source: ChEA3 tissue library, pancreas
Content: genes co-expressed with the factor in samples of this tissue

Co-expressed genes (300):
ZNF28, ZNF702P, ZNF616, TBL1XR1, APAF1, ZNF564, ZNF443, ZSCAN23, C3orf38, SMARCAD1, NFXL1, ZNF845, EPHA6, ZNF813, ZNF627, ZNF808, ZNF561, CGNL1, ADD3, ZNF615, ZNF79, ZNF613, ZNF45, ZNF836, ZNF124,
H2AC7, ZNF184, MSANTD3-TMEFF1, H2BC10, H2BC8, OBI1, RP1-34B20.21, ZNF286A, ZNF418, FLRT3, H4C11, ZNF701, ZNF614, ZNF610, PAPSS1, RAP2A, ZNF468, CCDC141, CDC42, FAT3, MGA, PAPOLG, PREX2, CRHBP, ZNF322,
CTD-2331H12.8, H3C7, H4C5, COP1, RELL1, GLYATL1, H3C4, RAB8B, ZNF852, MAP3K1, ZNF761, ZNF260, ZNF227, MANBA, TRIM24, ZNF879, UBA6, LEPR, ZNF560, ZNF625-ZNF20, PARG, PIK3R1, STAU2, H1-5, MAP2K4,
H2AC8, H2AC17, ZNF649, H2BC4, H2BC7, ZNF880, OMA1, ZNF14, H4C6, TRMT10A, RPS3AP42, TET1, BLOC1S5, H2AC21, MAN1A2, N4BP2, H4C8, H3C6, UTRN, ATP2B1, HYCC1, H3C8, PLA2G12B, IVNS1ABP, KCNH5,
UNC93A, ZNF84, SPTBN1, ZSCAN12, SMARCA5, ZNF525, H2AC13, FIP1L1, OIT3, H2BC9, SELENOP, ZNF699, ZNF235, DCP2, DCTN5, PCTP, SNX6, CNTNAP4, OTX2, RP11-366M4.19, PLSCR5, ZNF180, COL25A1, CARNMT1, SLCO4C1,
RO60, SPICE1, MICOS10P4, NCOA4, H1-3, CDKAL1, GXYLT1P3, LIN28B, DIPK2A, H3C11, TXNDC16, CGA, GABRG1, YPEL4, PGAM1P9, REST, TRIM23, TBX20, DENND1B, MSMO1, BBS9, RNF152, H2AC11, AL513412.1, H2AC12,
RELN, SYTL5, FAM169A, RPS6KC1, ZNF491, ZNF17, TBCEL, ZBTB34, EGFLAM, GTF2E1, H4C4, NCAPD2P1, MPDZ, ZNF572, H2BC13, IDH1, RP11-849F2.7, TDRD7, SESN3, L3MBTL3, NLRC4, H3C13, AGO1, RIMBP3C, SKIL,
PHACTR2, AC127070.1, ZNF222, ZNF160, UBE2Q2, TRIM71, TES, CTD-2192J16.20, STRN3, THAP9, FLRT2, H3C15, H3C14, BMP2K, CDK17, OR4K8P, ZNF644, UBR1, RP11-231C18.3, AC012078.2, DDX52, ZNF350, ZNF304, GPBP1, H3C12,
ERCC6L2, H2BC6, ING3, GDI2, ARMCX6, CDH6, NUDT4B, NUDT4P2, CDYL, ZNF484, ZZZ3, GIN1, TRBC2, CELF2, AGL, GUCY1A2, EXOC1, SENP7, CREB1, MINDY3, ZNF417, ZNF155, AMOT, ELMOD2, NSFP1,
ST8SIA4, CAMK2D, ZNF625, SIKE1, PLEKHA8, LRBA, ADAMTS9, BTBD10, TMEM167A, CTD-2245F17.3, MITF, ZNF148, BTN1A1, ZNF75A, H2AC15, ZNF253, NBAS, TNIK, SNN, VPS4B, POLR2M, ZNF415, KHDRBS2, EXOC6B, ZNF600,
R3HCC1L, FBXW7, ZNF772, PBRM1, CRNKL1, KBTBD8, ZFP62, COL4A6, H4C14, ASB7, ZBTB1, FBXO38, ZNF518B, SNCAIP, LIN7C, CCND2, CTD-2265D6.2, COPB2, RP3-400B16.2, H4C1, ZSCAN29, CNTN6, CERT1, CSTF2T, ARHGAP42,
SLC25A24, ZNF792, H2BC17, BACH1, AKR1D1, ZNF35, RP11-403I13.4, PCDHAC1, H2AC14, HAPLN1, NDUFB11P1, PPP4R2, CEP120, TDRD3, H2AC20, TEK, PLCL1, ZNF763, H2AC4, RIOK3, CDC42EP3P1, SETX, C21orf91, LDHB, FIG4

Transcription factor: ZNF816 (zinc finger protein 816)
